Organism: Sus scrofa
Source: miEAA, miRBase Seed family mature

microRNAs (1):
ssc-miR-9784-5p

microRNA set: ACGGGUU
